importin-alpha family protein binding
Homo sapiens, miEAA, miRPathDB GO Molecular function mature

microRNAs (7):
- hsa-miR-106a-5p
- hsa-miR-130b-3p
- hsa-miR-149-5p
- hsa-miR-519a-3p
- hsa-miR-519b-3p
- hsa-miR-519c-3p
- hsa-miR-615-3p
